Factor: SUPT20H (SPT20 homolog, SAGA complex component)
Species: Homo sapiens
Database: ChIP-Atlas target genes
Method: ChIP-seq peaks within 1 kb of the transcription start site, averaged over public experiments; at most 1,000 genes are listed

Genes ranked by mean peak score (165):
RGPD2, RGPD1, MTRNR2L2, MTRNR2L8, MTRNR2L9, ZNF341, KAT6A, KRT36, STAT3, NFAT5, MTRNR2L6, MTRNR2L10, EEF1A1, CTNNA1, MTRNR2L1, NFYB, KMT2A, HNRNPA0, SYP, VANGL2, E2F4, CCDC106, BMF, RNF121, LOC100133315,
SPATC1L, TIGD5, EEF1D, SSNA1, ANAPC2, MBD3, MRPL28, JARID2, NT5C2, MOB4, PXMP2, POLE, SP2, PUSL1, ACAP3, NRL, FZD1, SNX12, COPS7B, SLC25A25, NAIF1, UBE2I, SUPT7L, SLC4A1AP, ARID3A,
TRIAP1, RHBDD3, EWSR1, SNX15, KLRC4-KLRK1, KLRC4, DNM2, CIITA, PPP3CB, TRIP4, TPRA1, DCAF11, SP1, RFX1, TRMT61B, RAB5B, KLRC3, TMEM242, NOC4L, DDX51, OGFOD2, SMG8, TBL3, PIAS3, KLRC2,
SSBP2, RBM42, RELA, RPL17, NOL8, CENPP, CELF3, SPTLC1, LOC100289561, EVI5L, CIC, STX18, POM121, LRCH4, FBXO24, SUGP2, NAGPA, ARMC6, OSBP, MRPL21, IGHMBP2, CYP4F11, WDR24, SMARCD3, ANKRD26,
TSKU, VWA5A, NDUFS3, KBTBD4, ALKBH7, JRK, TMEM101, GATB, KHSRP, RPS7, SYNGR2, SPNS1, CDK12, AP3S1, CWC25, EIF3F, TOM1L2, DRC3, STX16, CCDC59, TTC28, MRPS18C, HELQ, NUP107, ATP1A1,
TSR3, GNPTG, TMEM160, RPL17-C18orf32, PPWD1, CENPK, SUPV3L1, NDUFAF1, ENOSF1, NDUFS7, HNRNPC, YIPF2, TIMM29, DNAJA3, MRM3, GLOD4, DNAJC30, BUD23, AP2B1, ZFP1, PIK3CD, CPSF1, NDUFC2-KCTD14, NDUFC2, IDH3B,
ADI1, PHF12, AMN1, SPAG7, COX16, ZNF76, RNF5, AGPAT1, ZSWIM3, DCAF10, ACOT8, MAPKAPK5, TLX3, SF3B6, FAM228B
